# FOXE1 (forkhead box E1)

Organism: Homo sapiens
Source: ChEA3 tissue library, brain
Content: genes co-expressed with the factor in samples of this tissue

Co-expressed genes (300):
GOLGA2P6, AK7, LAMB3, C19orf33, SFN, KRT8P18, NKX2-8, KRT7, MT1B, KRTAP2-3, AREG, MST1R, KRT80, MYEOV, GPRC5A, GJB3, BHLHA15, GAL, RHOD, GJD3, TRNP1, PLEKHG4, CDKN2A, MLNR, RHOF,
SEMA4B, ICAM1, MISP, MYO1C, MCIDAS, UBE2V1P11, CST6, PPAN-P2RY11, ITPR3, CAVIN1, LY6K, XAGE1A, SACK1H, FLII, EVPL, CTB-102L5.4, CDA, RP13-1032I1.10, TMEM238, SBNO2, VARS1, PFN1, KRT16P2, TGM2, EHBP1L1,
C11orf86, EFHD2, CTAGE8, IRAK1, TXNRD1, S100A16, OSMR, G6PD, CBLC, PKM, CTC-232P5.4, PXN, SLC4A2, PKP3, BNC1, NKX2-4, SHC1, GKN2, XXBAC-BPG246D15.9, RNF19BPY, EIF5A, P2RY2, RP11-603B24.1, CDCP1, BCL9L,
TAGLN2, SQOR, PYGL, MICC, SLCO1B3, FGFBP1, ZBTB45P2, HMGA1, TOR4A, HMGA1P5, GIPC1, ACTN4, SDC1, IL24, HOXD4, NIBAN2, NPBWR1, RUNX3, RP11-40A7.2, FOSL1, ITGA3, SLC7A5, MYOF, PIEZO1, CERS2,
PRAME, GAPDHP64, PLAU, ARPC1B, TLN1, ALDOA, HGS, ACTB, NFKB2, LRRC59, B3GNT3, CYCSP6, HOXC11, PROSER2, RPSAP71, RPS6KA4, UPP1, KRT18P68, ADGRG6, RAVER1, XAGE1B, HCG4P7, STXBP2, SLC75A1, CD6,
SLC1A5, IVL, TICAM1, PVR, PLCB3, NOL6, SENP3-EIF4A1, EIF3B, TEX36, NCLN, LRRC20, LAMC2, RPS2P5, QSOX1, MT1E, FLNB, ZNF766, DPP9, SRXN1, LAMA3, PERM1, DSG2, RP11-443P15.2, RP11-407N17.3, PCDH12,
INO80B, C1orf116, PPP1R14B, HDGF, KRT16P1, WDR1, MGAT2, PDGFRL, ZDHHC12, ARHGEF5, DLX4, PLEKHN1, CLUH, PSMD2, ASPH, ST13P10, BLTP2, KIFC3, NUP188, EIF4G1, FLNC, SLC16A3, TNFAIP2, CHFR, DENND2D,
LSR, SCML2P1, TAP2, EPS8L2, TUBB4B, ADAM15, AQP3, TACSTD2, ZYX, MARVELD1, ADRB2, FMNL1, IL20RB, COCH, EPHA2, MYL9, RP11-573D15.1, LMNB2, CHST13, PRSS22, NTN4, HOXC10, TXNDC5, SLC16A13, KRT19P1,
CAPN2, GLYCAM1, LRFN4, CTB-52I2.3, ARMC12, MYH9, ACTN1, PYCR1, FLNA, SLC52A2, ATP12A, SPINT2, PALM2AKAP2, IMPDH1, TUBA1C, CTSL, UAP1, PITX1, MED15, PLP2, TRIP13, PPARD, ADAM8, KRT19P2, PEX11G,
AGPAT2, ATP10A, IFRD2, ALOXE3, SLC2A3P1, ZBTB7B, TRIP10, RPS15AP34, CD151, ABHD14B, ZBED2, MROH6, SLC35A2, NGF, TMEM109, TK1, RAB34, ABCC3, CYP1A1, ABHD16B, MYBL2, NQO1, FAM120A, TAX1BP3, PHF19,
ALDH1B1, TES, SLC35B2, ELAC2, RP3-425C14.7, XXBAC-BPG248L24.12, NCEH1, TSSK5P, TPM3, PLEC, RARG, RPL8, TRAF7, HNRNPKP1, TGFB1, NAPRT, SLC39A1, CSF1, TNFRSF12A, IL15RA, LRP10, AC090505.5, ARHGEF19, MGAT4B, SDC4,
LASP1, TREML3P, CTC-523E23.10, PCNX3, PEDS1-UBE2V1, VCP, GRN, LDLR, CYCSP45, MTA2, SSRP1, FOXA1, TXNRD2, FCMR, ANXA3, EIF6, DMKN, NPLOC4, ATP8B1, TRIM28, CTD-2228K2.1, SACK1G, GPR135, CARD10, GAPDH
